# vasculature

Organism: Danio rerio
Source: FishEnrichr library Anatomy GeneRIF
Set type: genes linked to the term through PubMed papers that mention both

Genes (26):
cxcl12a, eaf1, etsrp, fli1rs, flt4, foxo3b, gata1a, gja1b, haus3, hey2, irf8, LOC101885606, mafba, metap2b, mir126a, mmp2, mmp9, myb, ren, rnf213a, sae1, spi1b, svep1, tal1, vegfc,
znf574
